Organism: Homo sapiens
Source: Harmonizome dataset GeneRIF Biological Term Annotations
Set type: biological term
Association: gene-biological term associations from literature-supported statements describing functions of genes
Measurement: association by literature curation

Genes (74):
- ADIPOQ (adiponectin, C1Q and collagen domain containing)
- AGER (advanced glycosylation end-product specific receptor)
- AMH (anti-Mullerian hormone)
- ANPEP (alanyl aminopeptidase, membrane)
- APOE (apolipoprotein E)
- APP (amyloid beta precursor protein)
- AURKA (aurora kinase A)
- BCL6 (BCL6 transcription repressor)
- BFSP2 (beaded filament structural protein 2)
- BLVRA (biliverdin reductase A)
- CCN2 (cellular communication network factor 2)
- CD4 (CD4 molecule)
- CDC25B (cell division cycle 25B)
- CDKN2A (cyclin dependent kinase inhibitor 2A)
- CDX1 (caudal type homeobox 1)
- CEACAM1 (CEA cell adhesion molecule 1)
- CHM (CHM Rab escort protein)
- CRP (C-reactive protein)
- CRYAB (crystallin alpha B)
- CXCL14 (C-X-C motif chemokine ligand 14)
- DCTN2 (dynactin subunit 2)
- DNMT3B (DNA methyltransferase 3 beta)
- DSG2 (desmoglein 2)
- EPPIN (epididymal peptidase inhibitor)
- FADD (Fas associated via death domain)
- FGF23 (fibroblast growth factor 23)
- FGFR3 (fibroblast growth factor receptor 3)
- FOXL2 (forkhead box L2)
- FOXP3 (forkhead box P3)
- FXN (frataxin)
- GATA1 (GATA binding protein 1)
- HIF1A (hypoxia inducible factor 1 subunit alpha)
- HSPA8 (heat shock protein family A (Hsp70) member 8)
- IFNG (interferon gamma)
- IL1RN (interleukin 1 receptor antagonist)
- IL6 (interleukin 6)
- INS (insulin)
- JUNB (JunB proto-oncogene, AP-1 transcription factor subunit)
- KLF2 (KLF transcription factor 2)
- LNPEP (leucyl and cystinyl aminopeptidase)
- MAPT (microtubule associated protein tau)
- MIR145 (microRNA 145)
- MIR26A1 (microRNA 26a-1)
- MIR34A (microRNA 34a)
- MIRLET7B (microRNA let-7b)
- MYC (MYC proto-oncogene, bHLH transcription factor)
- NES (nestin)
- PCDH10 (protocadherin 10)
- PIK3R1 (phosphoinositide-3-kinase regulatory subunit 1)
- PRNP (prion protein (Kanno blood group))
- PROM1 (prominin 1)
- PROX1 (prospero homeobox 1)
- PSEN1 (presenilin 1)
- PTEN (phosphatase and tensin homolog)
- PTGS2 (prostaglandin-endoperoxide synthase 2)
- RNPEP (arginyl aminopeptidase)
- SFRP1 (secreted frizzled related protein 1)
- SLC10A2 (solute carrier family 10 member 2)
- SNCA (synuclein alpha)
- SOD1 (superoxide dismutase 1)
- SOX9 (SRY-box transcription factor 9)
- STAT3 (signal transducer and activator of transcription 3)
- SULF1 (sulfatase 1)
- TEK (TEK receptor tyrosine kinase)
- TERT (telomerase reverse transcriptase)
- TGFB1 (transforming growth factor beta 1)
- THBS1 (thrombospondin 1)
- TNFRSF1B (TNF receptor superfamily member 1B)
- TNFRSF8 (TNF receptor superfamily member 8)
- TRD (T cell receptor delta locus)
- TSPY1 (testis specific protein Y-linked 1)
- TWIST1 (twist family bHLH transcription factor 1)
- VHL (von Hippel-Lindau tumor suppressor)
- ZBTB7B (zinc finger and BTB domain containing 7B)

Gene list: earliest
